# pharynx muscularis

Organism: Mus musculus
Source: Alliance of Genome Resources curated wild-type expression
Aspect: anatomical structure

Genes expressed here (1):
- Meox2 (mesenchyme homeobox 2): (TS23, immunohistochemistry) PMID:9118475

Identifier: EMAPA:26959
Parent terms: is a gut muscularis; part of pharynx
